cellular response to dithiothreitol
Gallus gallus, Gene Ontology annotations

Any process that results in a change in state or activity of a cell (in terms of movement, secretion, enzyme production, gene expression, etc.) as a result of a dithiothreitol stimulus.

Identifier: GO:0072721
Synonyms: cellular response to 1,4-dithiothreitol; cellular response to DTT
Parent terms: is a response to dithiothreitol; is a cellular response to oxygen-containing compound
Aspect: biological process
Evidence codes: IEA electronic annotation

Genes annotated directly (1):
- CERS1 (ceramide synthase 1): involved in, IEA
